chitin catabolic process
Escherichia coli K-12, Gene Ontology annotations

The chemical reactions and pathways resulting in the breakdown of chitin, a linear polysaccharide consisting of beta-(1->4)-linked N-acetyl-D-glucosamine residues.

Identifier: GO:0006032
Synonyms: beta-1,4-linked N-acetylglucosamine catabolic process; beta-1,4-linked N-acetylglucosamine catabolism; chitin breakdown; chitin catabolism; chitin degradation
Parent terms: is a aminoglycan catabolic process; is a chitin metabolic process; is a glucosamine-containing compound catabolic process
Aspect: biological process
Evidence codes: IEA electronic annotation

Genes annotated directly (1):
- chbG (chitooligosaccharide monodeacetylase ChbG): involved in, IEA
